# Absent eyelashes

Organism: Homo sapiens
Source: DisGeNET, all sources
Class: Congenital Abnormality

Score 0.1 to 0.3 (21):
BRAF, EDA, GJB2, HOXC13, KRT85, LMNA, LRP1, PKP1, TCOF1, TP63, RECQL4, POLR1C, ZMPSTE24, PHGDH, POLR1D, MBTPS2, RIPK4, SOX18, HR, FRAS1, TWIST2

UMLS: C1843005
